Set: SNX1
Species: Homo sapiens
Database: Enrichr library BioPlex 2017
Set type: proteins that physically interact with the named protein or belong to its complex
Resource: http://bioplex.hms.harvard.edu/

Genes (21):
BIN3 C1orf87 CCDC102B CCNL2 DNM3 FAM90A1 FXR2 GPX7 HCLS1 KLHL10 MLX POTEB SLC35F2 SNX2 SNX32 SNX5 SNX6 STAM TMEM87A TMOD1 ZNF397
